# pipamazine

Organism: Homo sapiens
Source: DrugCentral

Targets (18):
- SLC6A2 (solute carrier family 6 member 2): pKi 6.351; transporter
- HRH1 (histamine receptor H1): pKi 8.939; gpcr
- DRD2 (dopamine receptor D2): pKi 8.87; gpcr
- HTR1A (5-hydroxytryptamine receptor 1A): pKi 5.992; gpcr
- ADRA2C (adrenoceptor alpha 2C): pKi 8.189; gpcr
- HTR2A (5-hydroxytryptamine receptor 2A): pKi 9.256; gpcr
- ADRA2B (adrenoceptor alpha 2B): pKi 9.105; gpcr
- CHRM5 (cholinergic receptor muscarinic 5): pKi 5.646; gpcr
- HTR2B (5-hydroxytryptamine receptor 2B): pKi 7.509; gpcr
- ADRA1D (adrenoceptor alpha 1D): pKi 9.02; gpcr
- ADRA2A (adrenoceptor alpha 2A): pKi 7.602; gpcr
- HTR6 (5-hydroxytryptamine receptor 6): pKi 7.284; gpcr
- SIGMAR1 (sigma receptor chaperone 1): pKi 7.319; membrane receptor
- DRD3 (dopamine receptor D3): pKi 8.799; gpcr
- SLC6A4 (solute carrier family 6 member 4): pKi 6.461; transporter
- CYP2D6 (cytochrome P450 family 2 subfamily D member 6 (gene/pseudogene)): pIC50 7; enzyme
- DRD1 (dopamine receptor D1): pKi 7.796; gpcr
- HTR2C (5-hydroxytryptamine receptor 2C): pKi 7.959; gpcr
